type 1 melanocortin receptor binding
Danio rerio, Gene Ontology annotations

Binding to a type 1 melanocortin receptor.

Identifier: GO:0070996
Parent terms: is a melanocortin receptor binding
Aspect: molecular function
Evidence codes: IBA biological aspect of ancestor; IDA direct assay

Genes annotated directly (3):
- agrp (agouti related neuropeptide): enables, IDA PMID:20980662; IBA
- mrap2a (melanocortin 2 receptor accessory protein 2a): enables, IBA
- mrap2b (melanocortin 2 receptor accessory protein 2b): enables, IBA
